MW Enzyme Metabolite Associations
Organism: Homo sapiens
Source: Harmonizome
Biomolecular interactions between metabolites and proteins curated from experimental studies

BCAT1, BCAT2, BCKDHA, BCKDHB, IL4I1 ((S)-3-Methyl-2-oxopentanoic acid)
ACSS1, ACSS2, ACSS3 (Propionic acid)
GGPS1 (Geranylgeranyl diphosphate; A polyprenol diphosphate having geranylgeranyl as the polyprenyl component. (Chemical Entities of Biological Interest Ontology, CHEBI_15831))
HK1, HK2, HK3 (Glucosamine)
DGAT1, LRAT, RDH10, RDH11, RDH5, RPE65 (11-cis-Retinol; A retinol that has formula C20H30O. (Chemical Entities of Biological Interest Ontology, CHEBI_16302))
BAAT (Taurocholic acid; A bile acid taurine conjugate of cholic acid that usually occurs as the sodium salt of bile in mammals. (Chemical Entities of Biological Interest Ontology, CHEBI_28865))
FCSK (Fucose; Any deoxygalactose that is deoxygenated at the 6-position. (Chemical Entities of Biological Interest Ontology, CHEBI_33984))
ECHS1, EHHADH, HADHA (3-Hydroxyisovaleryl-CoA; A hydroxy fatty acyl-CoA that results from the formal condensation of the thiol group of coenzyme A with the carboxy group of 3-hydroxyisovaleric acid. (Chemical Entities of Biological Interest Ontology, CHEBI_28291))
ALDOA, ALDOB, ALDOC (Sedoheptulose 1,7-bisphosphate; A sedoheptulose derivative that has formula C7H16O13P2. (Chemical Entities of Biological Interest Ontology, CHEBI_17969))
B4GALT5, B4GALT6, GBA1, GBA2, GLB1, UGCG (Glucosylceramide; Any of the cerebrosides in which the monosaccharide head group is glucose. (Chemical Entities of Biological Interest Ontology, CHEBI_36500))
CYP24A1, CYP27B1 (1alpha,25-Dihydroxyvitamin D3)
NMRK1, NT5C1B-RDH14, PNP (Nicotinamide-beta-riboside)
AKR1D1, CYP8B1, HSD3B7 (7alpha-Hydroxy-4-cholesten-3-one)
DCT, TYRP1 (5,6-Dihydroxyindole-2-carboxylate)
ALPL (7,8-Dihydroneopterin; A neopterin where positions C-7 and C-8 have been hydrogenated. (Chemical Entities of Biological Interest Ontology, CHEBI_17001))
CYP27A1 (3alpha,7alpha,12alpha-trihydroxy-5beta-cholestan-26-al)
CYP7A1, CYP7B1, HSD3B7 (7alpha,27-Dihydroxycholesterol)
LDHA, LDHAL6A, LDHB (Lactic acid)
FH, MDH1, MDH2, ME1, ME2 (Malic acid; A 2-hydroxydicarboxylic acid that is succinic acid in which one of the hydrogens attached to a carbon is replaced by a hydroxy group. (Chemical Entities of Biological Interest Ontology, CHEBI_6650))
ACAD8, ACADM, ACADS, ACADSB, DBT (2-Methylpropanoyl-CoA)
PGD, RPE, RPIA (Ribulose 5-phosphate)
ADA, NT5C1B-RDH14, PNP (Deoxyinosine)
ADSL, APRT, ATIC (AICAR)
CMAS, ST6GALNAC3, ST6GALNAC4 (CMP-N-acetylneuraminate)
TYRP1 (5,6-Indolequinone-2-carboxylic acid)
AADAT, ALDH7A1 (alpha-Aminoadipic-acid)
GLA (Digalactosyl-diacylglycerol)
CDA, NT5C1B-RDH14, TK1, TYMP, UPP1, UPP2 (Deoxyuridine)
AOC1, HDC, HNMT (Histamine; A 1H-imidazol-4-yl group substituted at position C-4 by a 2-aminoethyl group. (Chemical Entities of Biological Interest Ontology, CHEBI_18295))
CHKB, CKM, CKMT1A, CKMT1B, CKMT2, GAMT (Creatine)
